Organism: Homo sapiens
Source: miEAA, miRBase Seed family mature

microRNAs (1):
hsa-miR-4699-5p

microRNA set: GAAGAUU
